# PMC6688518-medscimonit-25-5700.nxml--MAPK1 MAPK1

Organism: Homo sapiens
Source: Enrichr library Rummagene kinases
Set type: gene sets mined from supplementary tables of open-access papers
Resource: https://rummagene.com/

Genes (37):
- P2RX7 (purinergic receptor P2X 7)
- ICAM1 (intercellular adhesion molecule 1)
- HLA-DQB1 (major histocompatibility complex, class II, DQ beta 1)
- LEPR (leptin receptor)
- RHOA (ras homolog family member A)
- ALDH2 (aldehyde dehydrogenase 2 family member)
- SERPINE1 (serpin family E member 1)
- FTO (FTO alpha-ketoglutarate dependent dioxygenase)
- MMP3 (matrix metallopeptidase 3)
- PIK3CA (phosphatidylinositol-4,5-bisphosphate 3-kinase catalytic subunit alpha)
- DKK1 (dickkopf Wnt signaling pathway inhibitor 1)
- CALCR (calcitonin receptor)
- HLA-DQB2 (major histocompatibility complex, class II, DQ beta 2)
- SPP1 (secreted phosphoprotein 1)
- GSTT1 (glutathione S-transferase theta 1)
- RAP1A (RAP1A, member of RAS oncogene family)
- KIT (KIT proto-oncogene, receptor tyrosine kinase)
- ALB (albumin)
- IL17A (interleukin 17A)
- SIRT1 (sirtuin 1)
- SOST (sclerostin)
- NPPB (natriuretic peptide B)
- IGF1R (insulin like growth factor 1 receptor)
- HGF (hepatocyte growth factor)
- IGF2 (insulin like growth factor 2)
- CYP17A1 (cytochrome P450 family 17 subfamily A member 1)
- STAT1 (signal transducer and activator of transcription 1)
- CYP1A1 (cytochrome P450 family 1 subfamily A member 1)
- IL1A (interleukin 1 alpha)
- BMP2 (bone morphogenetic protein 2)
- FGF2 (fibroblast growth factor 2)
- SOD2 (superoxide dismutase 2)
- CYP19A1 (cytochrome P450 family 19 subfamily A member 1)
- MBL2 (mannose binding lectin 2)
- MAPK3 (mitogen-activated protein kinase 3)
- ADRB2 (adrenoceptor beta 2)
- CD44 (CD44 molecule (IN blood group))

Study: PMC6688518
